ST-2986
Homo sapiens, Probes & Drugs

Targets (11):
- HDAC4 (histone deacetylase 4): biochemical pActivity 4.41
- HDAC9 (histone deacetylase 9): biochemical pActivity 4.92
- HDAC10 (histone deacetylase 10): biochemical pActivity 5.13
- HDAC1 (histone deacetylase 1): biochemical pActivity 5.26
- HDAC3 (histone deacetylase 3): biochemical pActivity 5.55
- HDAC2 (histone deacetylase 2): biochemical pActivity 4.96
- HDAC8 (histone deacetylase 8): biochemical pActivity 5.89
- HDAC6 (histone deacetylase 6): biochemical pActivity 6.18
- HDAC7 (histone deacetylase 7): biochemical pActivity 4.7
- HDAC5 (histone deacetylase 5): biochemical pActivity 5.14
- HDAC11 (histone deacetylase 11): biochemical pActivity 5.26
